Organism: Homo sapiens
Source: Harmonizome dataset Pathway Commons Protein-Protein Interactions
Set type: interacting protein
Association: protein-protein associations from low-throughput or high-throughput protein-protein interaction data
Measurement: association by data aggregation

Genes (15):
- RHOD (ras homolog family member D)
- DERL2 (derlin 2)
- PTCH1 (patched 1)
- NOTUM (notum, palmitoleoyl-protein carboxylesterase)
- SYVN1 (synoviolin 1)
- HHAT (hedgehog acyltransferase)
- SEL1L (SEL1L adaptor subunit of SYVN1 ubiquitin ligase)
- P4HB (prolyl 4-hydroxylase subunit beta)
- ERLEC1 (endoplasmic reticulum lectin 1)
- HHIP (hedgehog interacting protein)
- PTCH2 (patched 2)
- OS9 (OS9 endoplasmic reticulum lectin)
- VCP (valosin containing protein)
- SMO (smoothened, frizzled class receptor)
- ADAM17 (ADAM metallopeptidase domain 17)

Set: IHH
indian hedgehog. This gene encodes a member of the hedgehog family of secreted signaling molecules. Hedgehog proteins are essential regulators of a variety of developmental processes including growth, patterning and morphogenesis. The encoded protein specifically plays a role in bone growth an differentiation. Mutations in this gene are the cause of brachydactyly type A1 which is characterized by shortening or malformation of the phalanges. Mutations in this gene are also the cause of acrocapitofemoral dysplasia. [provided by RefSeq, Feb 2010] (NCBI Entrez Gene Database, 3549)
Link: http://www.ncbi.nlm.nih.gov/gene/3549
